Organism: Homo sapiens
Source: DisGeNET, all sources
Class: Disease or Syndrome

Score below 0.1, mostly text-mined (147):
- IFNG (interferon gamma)
- IFNA1 (interferon alpha 1)
- IFNA13 (interferon alpha 13)
- TNF (tumor necrosis factor)
- GZMB (granzyme B)
- ERVW-1 (endogenous retrovirus group W member 1, envelope)
- ERVK-6 (endogenous retrovirus group K member 6, envelope)
- ERVK-20 (endogenous retrovirus group K member 20)
- CDKN2A (cyclin dependent kinase inhibitor 2A)
- MTOR (mechanistic target of rapamycin kinase)
- CXCR3 (C-X-C motif chemokine receptor 3)
- AGFG1 (ArfGAP with FG repeats 1)
- IL6 (interleukin 6)
- IL10 (interleukin 10)
- CXCL10 (C-X-C motif chemokine ligand 10)
- PDCD1 (programmed cell death 1)
- S100A9 (S100 calcium binding protein A9)
- STAT1 (signal transducer and activator of transcription 1)
- TLR4 (toll like receptor 4)
- TRAF1 (TNF receptor associated factor 1)
- RIPK1 (receptor interacting serine/threonine kinase 1)
- DCAF1 (DDB1 and CUL4 associated factor 1)
- TOX (thymocyte selection associated high mobility group box)
- CDK2AP2 (cyclin dependent kinase 2 associated protein 2)
- IRF9 (interferon regulatory factor 9)
- SUB1 (SUB1 regulator of transcription)
- RPP14 (ribonuclease P/MRP subunit p14)
- PTPN22 (protein tyrosine phosphatase non-receptor type 22)
- LAMTOR2 (late endosomal/lysosomal adaptor, MAPK and MTOR activator 2)
- SF3B6 (splicing factor 3b subunit 6)
- TMBIM4 (transmembrane BAX inhibitor motif containing 4)
- RPAIN (RPA interacting protein)
- HAVCR2 (hepatitis A virus cellular receptor 2)
- H3P8 (H3 histone pseudogene 8)
- ADAR (adenosine deaminase RNA specific)
- ADM (adrenomedullin)
- FAS (Fas cell surface death receptor)
- ATP5F1B (ATP synthase F1 subunit beta)
- CEACAM1 (CEA cell adhesion molecule 1)
- CA9 (carbonic anhydrase 9)
- MS4A1 (membrane spanning 4-domains A1)
- CD27 (CD27 molecule)
- CD80 (CD80 molecule)
- TNFRSF8 (TNF receptor superfamily member 8)
- CD44 (CD44 molecule (IN blood group))
- CD47 (CD47 molecule)
- CDC42 (cell division cycle 42)
- CHAT (choline O-acetyltransferase)
- CCR5 (C-C motif chemokine receptor 5)
- CSF2 (colony stimulating factor 2)
- CTLA4 (cytotoxic T-lymphocyte associated protein 4)
- CTNNB1 (catenin beta 1)
- DAG1 (dystroglycan 1)
- EGR2 (early growth response 2)
- EZH2 (enhancer of zeste 2 polycomb repressive complex 2 subunit)
- FAT1 (FAT atypical cadherin 1)
- FCER1G (Fc epsilon receptor Ig)
- FCGR2B (Fc gamma receptor IIb)
- FOXO3 (forkhead box O3)
- NR5A2 (nuclear receptor subfamily 5 group A member 2)
- GRN (granulin precursor)
- GYPC (glycophorin C (Gerbich blood group))
- HIF1A (hypoxia inducible factor 1 subunit alpha)
- HLA-A (major histocompatibility complex, class I, A)
- HLA-DRB1 (major histocompatibility complex, class II, DR beta 1)
- IFN1@ (interferon, type 1, cluster)
- IFNGR1 (interferon gamma receptor 1)
- IL2 (interleukin 2)
- IL4 (interleukin 4)
- IL7 (interleukin 7)
- IL7R (interleukin 7 receptor)
- CXCL8 (C-X-C motif chemokine ligand 8)
- TNFRSF9 (TNF receptor superfamily member 9)
- IL17A (interleukin 17A)
- IMPDH2 (inosine monophosphate dehydrogenase 2)
- IRF2 (interferon regulatory factor 2)
- IRF7 (interferon regulatory factor 7)
- KRT1 (keratin 1)
- SH2D1A (SH2 domain containing 1A)
- MBP (myelin basic protein)
- CXCL9 (C-X-C motif chemokine ligand 9)
- MYD88 (MYD88 innate immune signal transduction adaptor)
- NPC1 (NPC intracellular cholesterol transporter 1)
- PHB1 (prohibitin 1)
- PML (PML nuclear body scaffold)
- PRF1 (perforin 1)
- PSMB8 (proteasome 20S subunit beta 8)
- PSMB10 (proteasome 20S subunit beta 10)
- PTPN2 (protein tyrosine phosphatase non-receptor type 2)
- RAB5C (RAB5C, member RAS oncogene family)
- RAG1 (recombination activating 1)
- CCL2 (C-C motif chemokine ligand 2)
- SELL (selectin L)
- SLAMF1 (signaling lymphocytic activation molecule family member 1)
- SOX2 (SRY-box transcription factor 2)
- STAT2 (signal transducer and activator of transcription 2)
- STAT4 (signal transducer and activator of transcription 4)
- HNF1A (HNF1 homeobox A)
- TCF7 (transcription factor 7)
- THBS1 (thrombospondin 1)
- TLR2 (toll like receptor 2)
- TYROBP (transmembrane immune signaling adaptor TYROBP)
- KDM6A (lysine demethylase 6A)
- WAS (WASP actin nucleation promoting factor)
- NR0B2 (nuclear receptor subfamily 0 group B member 2)
- STX11 (syntaxin 11)
- ADAM7 (ADAM metallopeptidase domain 7)
- XPR1 (xenotropic and polytropic retrovirus receptor 1)
- IL27RA (interleukin 27 receptor subunit alpha)
- NR1H4 (nuclear receptor subfamily 1 group H member 4)
- SPRY1 (sprouty RTK signaling antagonist 1)
- UBD (ubiquitin like modifier D)
- YME1L1 (YME1 like 1 ATPase)
- FGL2 (fibrinogen like 2)
- PRDX3 (peroxiredoxin 3)
- DUSP10 (dual specificity phosphatase 10)
- USP18 (ubiquitin specific peptidase 18)
- KLRK1 (killer cell lectin like receptor K1)
- KDM1A (lysine demethylase 1A)
- CABIN1 (calcineurin binding protein 1)
- CD2AP (CD2 associated protein)
- SOSTDC1 (sclerostin domain containing 1)
- CD274 (CD274 molecule)
- ICOS (inducible T cell costimulator)
- SH3KBP1 (SH3 domain containing kinase binding protein 1)
- IL22 (interleukin 22)
- FOXP3 (forkhead box P3)
- NELFCD (negative elongation factor complex member C/D)
- IL23A (interleukin 23 subunit alpha)
- IL17D (interleukin 17D)
- TREM1 (triggering receptor expressed on myeloid cells 1)
- KRT20 (keratin 20)
- CPVL (carboxypeptidase vitellogenic like)
- FBLIM1 (filamin binding LIM protein 1)
- GOPC (golgi associated PDZ and coiled-coil motif containing)
- IL21 (interleukin 21)
- ARMC5 (armadillo repeat containing 5)
- CRACR2A (calcium release activated channel regulator 2A)
- IL33 (interleukin 33)
- CLEC12A (C-type lectin domain family 12 member A)
- IFNLR1 (interferon lambda receptor 1)
- IL27 (interleukin 27)
- VHLL (VHL like)
- MIR31 (microRNA 31)
- MUPP (major urinary protein, pseudogene)
- KLRC4-KLRK1 (KLRC4-KLRK1 readthrough)
- LINC02605 (long independently transcribed non-coding RNA 2605)

Disease: Lymphocytic Choriomeningitis
UMLS: C0024266
